DisGeNET Gene-Disease Associations
Organism: Homo sapiens
Source: Harmonizome
Gene-disease associations sourced from curated repositories, GWAS catalogues, animal models and the scientific literature

CYP11B1 (Abnormality Of Hair Growth Rate; Hair whose growth rate deviates from the norm. (Human Phenotype Ontology, HP_0011363))
FANCA (Estren-Dameshek Variant Of Fanconi Anemia)
EGFR, KRT7, SCLY, TAL1 (Glottic Squamous Cell Carcinoma)
PATL2, TUBB8, ZP1, ZP2, ZP3 (Oocyte Maturation Defect)
ATP11C, GCM2, SOX3, TBX1 (Congenital Absence Of Parathyroid Gland)
DEFB1, DEFB103A, DEFB103B, DEFB4A, DEFB4B (Nongonococcal Cervicitis)
ENO1 (Anaemia, Postpartum)
DCPS, LARS1, SLURP1 (Low Anterior Resection Syndrome)
TTR (Carpal Tunnel Syndrome, Familial)
SH3TC2 (Mononeuropathy Of The Median Nerve, Mild)
CDKN2A, CDKN2B (Scrotal Carcinoma)
CYP1A1 (Aryl Hydrocarbon Hydroxylase Inducibility)
SLC6A3 (Verbally Abusive Behavior)
FLNA, SPRY2, TLX2 (Neuronal Intestinal Pseudoobstruction)
DBN1, HLA-G, TLR2, TLR3, TLR4, TLR9 (Glaucomatocyclitic Crisis)
GRIP1, HYLS1, KIF7, MGP (Congenital Atresia Of Trachea)
DRD4 (Dependent Personality Disorder; A personality disorder that is characterized by a pervasive psychological dependence on other people. (Human Disease Ontology, DOID_10931))
KRT8 (Hepatitis Cryptogenic)
OCTN3, SLC22A3 (Abuse Of Synthetic Cathinone)
AAGAB, KRT5 (Punctate Palmoplantar Hyperkeratosis)
GHR (Laron Syndrome With Undetectable Serum Gh-Binding Protein)
MBD5, RBM19, WNT2 (Senile Entropion)
ABCB11, ABCB4, ABCC2, ABCG8, SLC4A2 (Low Phospholipid-Associated Cholelithiasis)
TP53 (Epididymal Adenocarcinoma)
TGFB1 (Prostatic Fibrosis)
ATP1A3 (Alternating Hemiplegia Of Childhood 2)
KLRG1, SERPINA1 (Liver Scarring)
CCND1, VHL (Spinal Hemangioblastoma; A 'hemangioblastoma of the spinal cord. (Human Phenotype Ontology, HP_0009713))
KIT (Esophageal Melanoma)
NHS (Emphysematous Pyelonephritis)
